# negative regulation of cell-cell adhesion mediated by integrin

Organism: Macaca mulatta
Source: Gene Ontology annotations
Aspect: biological process
Evidence codes: IEA electronic annotation

Any process that stops, prevents, or reduces the frequency, rate, or extent of cell-cell adhesion mediated by integrin.

Genes annotated directly (2):
- SWAP70 (switching B cell complex subunit SWAP70): involved in, IEA
- WNK1 (WNK lysine deficient protein kinase 1): involved in, IEA

Identifier: GO:0033633
Synonyms: negative regulation of cell-cell adhesion mediated by integrin complex
Parent terms: is a negative regulation of cell-cell adhesion; is a negative regulation of cell adhesion mediated by integrin; is a regulation of cell-cell adhesion mediated by integrin
Regulates: negatively regulates cell-cell adhesion mediated by integrin
